Disease: ichthyosis, congenital, autosomal recessive 14
Species: Homo sapiens
Database: GenCC gene-disease validity submissions
Identifier: MONDO:0033091

Genes (1):
- SULT2B1 (sulfotransferase family 2B member 1): limited (autosomal recessive, Ambry Genetics); strong (autosomal recessive, Genomics England PanelApp); strong (autosomal recessive, Labcorp Genetics (formerly Invitae)) PMID:227592 PMID:248678; strong (autosomal recessive, PanelApp Australia) PMID:28575648; 1 more
